Nuclear Pore Complex (NPC) Disassembly
Rattus norvegicus, Reactome, Enrichment Map gene sets

Identifier: R-RNO-3301854.1
Note: members projected from human orthologs

Genes (32):
Nup210, Ranbp2, Nup85, Ccnb1, Nup107, Nup98, Nup155, Nup160, Nup43, Ndc1, Ccnb2, Pom121, Nup58, Nup35, Sec13, Aaas, Ccnb2-ps2, Nup205, Nup42, Nup153, Nup133, Nup54, Nup93, Nup188, Nup88,
Nup62, Nup37, Rae1, Tpr, Nup214, Cdk1, Nup50
